GO term: positive regulation of cold-induced thermogenesis
Species: Bos taurus
Database: Gene Ontology annotations
Description: Any process that activates or increases the frequency, rate or extent of cold-induced thermogenesis.
Identifier: GO:0120162
Parent terms: is a positive regulation of multicellular organismal process; is a regulation of cold-induced thermogenesis
Regulates: positively regulates cold-induced thermogenesis
Aspect: biological process
Evidence codes: IBA biological aspect of ancestor; IEA electronic annotation; ISS sequence or structural similarity

Genes annotated directly (5):
- ALPL (alkaline phosphatase, biomineralization associated): involved in, ISS
- UCP3 (uncoupling protein 3): involved in, IBA
- TRPM8 (transient receptor potential cation channel subfamily M member 8): involved in, IBA
- UCP2 (uncoupling protein 2): involved in, IBA; IEA
- UCP1 (uncoupling protein 1): involved in, IEA; IBA

Genes annotated directly: involved in, IEA (44):
- ACHE (acetylcholinesterase)
- ADIPOR2 (adiponectin receptor 2)
- ADRB1 (adrenoceptor beta 1)
- ADRB2 (adrenoceptor beta 2)
- APPL2 (adaptor protein, phosphotyrosine interacting with PH domain and leucine zipper 2)
- CEBPB (CCAAT enhancer binding protein beta)
- CMKLR1 (chemerin chemokine-like receptor 1)
- CNOT3 (CCR4-NOT transcription complex subunit 3)
- CPT2 (carnitine palmitoyltransferase 2)
- DBH (dopamine beta-hydroxylase)
- DYNC1H1 (dynein cytoplasmic 1 heavy chain 1)
- ELOVL3 (ELOVL fatty acid elongase 3)
- ELOVL6 (ELOVL fatty acid elongase 6)
- ESRRG (estrogen related receptor gamma)
- FABP4 (fatty acid binding protein 4, adipocyte)
- FABP5 (fatty acid binding protein 5)
- FGF21 (fibroblast growth factor 21)
- GATM (glycine amidinotransferase)
- GJA1 (gap junction protein alpha 1)
- GNAS (GNAS complex locus)
- GPR3 (G protein-coupled receptor 3)
- GRB10 (growth factor receptor bound protein 10)
- HCRT (hypocretin neuropeptide precursor)
- HDAC3 (histone deacetylase 3)
- IL13 (interleukin 13)
- IRF4 (interferon regulatory factor 4)
- JAK2 (Janus kinase 2)
- KDM1A (lysine demethylase 1A)
- KDM6B (lysine demethylase 6B)
- KSR2 (kinase suppressor of ras 2)
- LEP (leptin)
- LEPR (leptin receptor)
- LETMD1 (LETM1 domain containing 1)
- OGT (O-linked N-acetylglucosamine (GlcNAc) transferase)
- OXT (oxytocin/neurophysin I prepropeptide)
- OXTR (oxytocin receptor)
- PDGFC (platelet derived growth factor C)
- PHOX2B (paired like homeobox 2B)
- PTH2R (parathyroid hormone 2 receptor)
- SMARCA4 (SWI/SNF related, matrix associated, actin dependent regulator of chromatin, subfamily a, member 4)
- STAT6 (signal transducer and activator of transcription 6)
- SYK (spleen associated tyrosine kinase)
- TSHR (thyroid stimulating hormone receptor)
- ZNF516 (zinc finger protein 516)
